GO term: 3-oxoacyl-[acyl-carrier-protein] reductase (NADPH) activity
Species: Danio rerio
Database: Gene Ontology annotations
Description: Catalysis of the reaction: (3R)-3-hydroxyacyl-[acyl-carrier protein] + NADP+ = 3-oxoacyl-[acyl-carrier protein] + NADPH + H+.
Identifier: GO:0004316
Synonyms: 3-oxoacyl-[acyl-carrier protein] reductase activity; 3-oxoacyl-ACP reductase activity
Parent terms: is a oxidoreductase activity, acting on the CH-OH group of donors, NAD or NADP as acceptor
Aspect: molecular function
Evidence codes: IEA electronic annotation; ISS sequence or structural similarity

Genes annotated directly (2):
- cbr4 (carbonyl reductase 4): enables, ISS
- fasn (fatty acid synthase): enables, IEA
